microRNA set: cellular process
Species: Mus musculus
Database: miEAA, miRPathDB GO Biological process mature

microRNAs (19):
- mmu-miR-100-3p
- mmu-miR-1191b-3p
- mmu-miR-133b-3p
- mmu-miR-151-3p
- mmu-miR-186-5p
- mmu-miR-1905
- mmu-miR-1932
- mmu-miR-1936
- mmu-miR-1960
- mmu-miR-1a-3p
- mmu-miR-206-3p
- mmu-miR-3058-5p
- mmu-miR-344c-3p
- mmu-miR-34b-3p
- mmu-miR-369-5p
- mmu-miR-378b
- mmu-miR-540-5p
- mmu-miR-7085-3p
- mmu-miR-7650-3p
